# low-density lipoprotein particle remodeling

Organism: Sus scrofa
Source: Gene Ontology annotations
Aspect: biological process
Evidence codes: IEA electronic annotation

The acquisition, loss or modification of a protein or lipid within a low-density lipoprotein particle, including the hydrolysis of triglyceride by hepatic lipase, with the subsequent loss of free fatty acid, and the transfer of cholesterol esters from LDL to a triglyceride-rich lipoprotein particle by cholesteryl ester transfer protein (CETP), with the simultaneous transfer of triglyceride to LDL.

Genes annotated directly: involved in, IEA (7):
PLA2G10, MPO, APOB, APOE, LIPC, PLA2G2A, PLA2G3

Identifier: GO:0034374
Synonyms: LDL remodeling; LDL remodelling; low-density lipoprotein particle remodelling
Parent terms: is a plasma lipoprotein particle remodeling
